Indisulam
Homo sapiens, DSigDB

Evidence: Therapeutic Target Database

Inhibitor (6):
CA1 CA12 CA14 CA2 CA6 CA9
